mitochondrial complex V (ATP synthase) deficiency mitochondrial type 1
Rattus norvegicus, Rat Genome Database disease ontology annotations

A mitochondrial complex V (ATP synthase) deficiency characterized by lactic acidemia, hypotonia, and neurodegenerative disease that has material basis in mutation in mitochondrial gene MTATP6.

Identifier: DOID:0111748
Synonyms: MC5DM1
Parent terms: is a mitochondrial complex V (ATP synthase) deficiency
Evidence codes: ISO sequence orthology

Genes annotated directly (1):
- mt-Atp6 (ATP synthase 6, mitochondrial): ISO from ClinVar PMID:16217706
